L-ascorbic acid binding
Aspergillus nidulans FGSC A4, Gene Ontology annotations

Binding to L-ascorbic acid, (2R)-2-[(1S)-1,2-dihydroxyethyl]-4-hydroxy-5-oxo-2,5-dihydrofuran-3-olate; L-ascorbic acid is vitamin C and has co-factor and anti-oxidant activities in many species.

Identifier: GO:0031418
Synonyms: L-ascorbate binding; vitamin C binding
Parent terms: is a vitamin binding; is a carboxylic acid binding; is a monosaccharide binding; is a heterocyclic compound binding
Aspect: molecular function
Evidence codes: IEA electronic annotation

Genes annotated directly: enables, IEA (4):
ANIA_02851, ANIA_01676, ANIA_07554, ANIA_04986
